microRNA set: NADE modulates death signalling
Species: Homo sapiens
Database: miEAA, miRPathDB Reactome mature

microRNAs (1):
hsa-miR-221-3p
